ubiquitin-protein transferase activator activity
Bos taurus, Gene Ontology annotations

Binds to and increases the activity of a ubiquitin-protein transferase.

Identifier: GO:0097027
Parent terms: is a enzyme activator activity; is a ubiquitin-protein transferase regulator activity
Child terms with annotated genes: ubiquitin ligase activator activity (7)
Aspect: molecular function
Evidence codes: IEA electronic annotation

Genes annotated directly: enables, IEA (6):
BMI1, CDC20, CDC20B, FBXW7, FZR1, RING1

Further genes annotated to more specific terms (5):
ENTREP1, BTRC, TRIB3, RBCK1, PEX12
